Relations of Homo sapiens ERCC8 in curated interaction databases, through Pathway Commons

ERCC8 interacts with ACACB (BioGRID) [PMID 37689310]; AIP (BioGRID) [PMID 37689310]; ATF2 (BIND) [PMID 15546613]; ATF3 (BioGRID) [PMID 29225035]; ATXN1 (IntAct) [PMID 32814053]; BAG2 (BioGRID) [PMID 29531219]; BCOR (BioGRID) [PMID 26687479]; CAMK2D (BioGRID) [PMID 26871637]; CBR1 (IntAct/HPRD) [PMID 16169070]; CCT2 (BioGRID) [PMID 29531219, 33961781, 37689310]; CCT3 (BioGRID) [PMID 29531219, 34581821, 37689310]; CCT4 (BioGRID) [PMID 29531219]; CCT5 (BioGRID) [PMID 29531219, 37689310]; CCT6A (BioGRID) [PMID 29531219, 37689310]; CCT7 (BioGRID) [PMID 29531219]; CCT8 (BioGRID) [PMID 29531219, 34581821]; CDC6 (BIND) [PMID 16109380]; COP1 (BioGRID) [PMID 19295130]; COPS2 (BioGRID) [PMID 12732143, 29531219, 34581821]; COPS3 (IntAct/BioGRID) [PMID 12732143, 19295130, 29531219, 32814053, 33961781, 34581821]; COPS4 (BioGRID) [PMID 12732143, 19295130, 29531219, 34581821]; COPS5 (IntAct/BioGRID) [PMID 12732143, 16751180, 19615732, 21145461, 29531219, 34581821]; COPS6 (IntAct/BioGRID) [PMID 12732143, 19295130, 19615732, 21145461, 29531219, 34581821]; COPS7A (BioGRID) [PMID 12732143, 29531219, 34581821, 37689310]; COPS7B (BioGRID) [PMID 29531219, 34581821, 37689310].
ERCC8 interacts with COPS8 (BioGRID) [PMID 12732143, 16751180, 29531219, 34581821]; COPS9 (BioGRID) [PMID 33961781]; CSNK2A1 (BIND) [PMID 15893730]; CSNK2B (BIND/IntAct/BioGRID) [PMID 15893730, 21900206]; CTDP1 (BIND) [PMID 15893730]; CUL4A (IntAct/BioGRID) [PMID 12732143, 16751180, 16949367, 21145461, 22902626, 26826127 and 7 more]; CUL4B (IntAct/BioGRID) [PMID 21145461, 22902626, 26496610, 29531219, 31973889, 33961781 and 1 more]; CUL5 (IntAct/BioGRID) [PMID 21145461]; DCAF6 (BioGRID) [PMID 36688959]; DDA1 (BioGRID) [PMID 19295130, 29531219, 37689310]; DDB1 (BioGRID) [PMID 12732143, 16751180, 16949367, 17392787, 22232169, 22902626 and 7 more]; DDB2 (BioGRID) [PMID 12732143]; DHX9 (BioGRID) [PMID 34581821]; DNAJA1 (BioGRID) [PMID 29531219]; DNAJA2 (BioGRID) [PMID 29531219]; DNAJB4 (BioGRID) [PMID 29531219]; DNM1L (BioGRID) [PMID 29262528]; DPPA4 (BioGRID) [PMID 26687479]; DR1 (BIND) [PMID 15893730]; DRAP1 (BIND) [PMID 15893730]; DSG1 (BioGRID) [PMID 37689310]; DSP (BioGRID) [PMID 37689310]; E2F1 (BIND) [PMID 15706352]; E2F2 (BIND) [PMID 15706352]; E2F3 (BIND) [PMID 15706352].
ERCC8 interacts with E2F4 (BIND) [PMID 11799067, 15525513, 15706352, 15782160]; EIF3A (BioGRID) [PMID 34581821]; EIF3K (BioGRID) [PMID 34581821]; EIF3L (BioGRID) [PMID 34581821]; EP300 (BioGRID) [PMID 16916636]; ERCC3 (BIND) [PMID 15893730]; ERCC6 (IntAct/DIP/BioGRID/HPRD) [PMID 7664335, 16751180, 16916636, 20541997, 22032989, 22902626 and 7 more]; FABP5 (BioGRID) [PMID 37689310]; FAM217B (BioGRID) [PMID 34581821]; FBXO44 (BioGRID) [PMID 33961781]; FECH (BioGRID) [PMID 34581821]; FLNA (BioGRID) [PMID 34581821, 37689310]; FOXM1 (BIND) [PMID 15654331]; GFAP (IntAct) [PMID 32814053]; GPS1 (BioGRID) [PMID 12732143, 33961781, 34581821]; GTF2F1 (BIND) [PMID 15893730]; GTF2H2 (IntAct/DIP/BioGRID/HPRD) [PMID 7664335]; H1-0 (BioGRID) [PMID 22902626]; HDAC7 (BioGRID) [PMID 34581821]; HMGN1 (BioGRID) [PMID 16916636]; HNF4A (BIND) [PMID 14988562]; HNRNPD (BioGRID) [PMID 34581821]; HSPA1A (BioGRID) [PMID 29531219]; HSPA1B (BioGRID) [PMID 29531219]; HSPA2 (BioGRID) [PMID 29531219].
ERCC8 interacts with HSPA7 (BioGRID) [PMID 29531219]; HSPA8 (BioGRID) [PMID 29531219]; HSPD1 (BioGRID) [PMID 29531219]; HTRA2 (IntAct) [PMID 32814053]; IFNK (BioGRID) [PMID 34581821]; IQGAP1 (BioGRID) [PMID 34581821]; JPH3 (IntAct) [PMID 32814053]; JUN (BIND) [PMID 15546613]; KDM5A (BIND) [PMID 15949438]; KIF1B (IntAct) [PMID 32814053]; MCM5 (BIND) [PMID 16109380]; MDM2 (BioGRID) [PMID 22032989]; MED23 (BIND) [PMID 15893730]; MVP (BioGRID) [PMID 34581821]; MYC (BIND) [PMID 15944709]; NACAD (IntAct) [PMID 32814053]; NANOG (BioGRID) [PMID 26687479]; NCL (BioGRID) [PMID 31970402]; NDUFA13 (BioGRID) [PMID 33961781]; NUDC (BioGRID) [PMID 37689310]; OGG1 (BioGRID) [PMID 20100872]; ORC1 (BIND) [PMID 16109380]; ORC2 (BIND) [PMID 16109380]; ORC4 (BIND) [PMID 16109380]; PCGF1 (BioGRID) [PMID 26687479].
ERCC8 interacts with PCNA (BioGRID) [PMID 22902626]; PFDN1 (BioGRID) [PMID 29531219]; PFDN2 (BioGRID) [PMID 29531219, 37689310]; PFDN4 (IntAct/BioGRID) [PMID 28514442, 29531219, 33961781]; PFDN5 (BioGRID) [PMID 29531219, 37689310]; PFDN6 (BioGRID) [PMID 29531219, 37689310]; PIAS1 (IntAct) [PMID 32814053]; POLD1 (BioGRID) [PMID 37689310]; POLR2A (BIND/BioGRID) [PMID 15899964, 16916636, 32355176, 34108663, 34526721]; POLR2D (BIND) [PMID 15893730]; POU5F1 (BioGRID) [PMID 26687479]; PRKCA (BioGRID) [PMID 34581821]; PRMT5 (BioGRID) [PMID 34581821]; PRPF8 (BioGRID) [PMID 34581821]; PRPS1 (IntAct) [PMID 32814053]; PSMB5 (BioGRID) [PMID 29225035]; PSMD1 (BioGRID) [PMID 29225035]; RACK1 (BioGRID) [PMID 37689310]; RB1 (BIND) [PMID 15949438]; RBL2 (BIND) [PMID 15525513, 15949438]; RBM11 (BioGRID) [PMID 37689310]; RBX1 (BioGRID) [PMID 12732143, 16751180, 29531219]; RHOBTB1 (BIND) [PMID 15949438]; RNF183 (IntAct) [PMID 32814053]; RPS10 (BioGRID) [PMID 34581821].
ERCC8 interacts with RPS15 (BioGRID) [PMID 34581821]; RPS16 (BioGRID) [PMID 37689310]; RPS28 (BioGRID) [PMID 34581821]; RPSA (BioGRID) [PMID 34581821]; RRP9 (BioGRID) [PMID 33961781]; RUVBL2 (BioGRID) [PMID 22902626]; S100A8 (BioGRID) [PMID 34581821]; S100A9 (BioGRID) [PMID 34581821]; SEC61B (HPRD) [PMID 12732143]; SF3B3 (BioGRID) [PMID 34581821]; SKIC8 (IntAct) [PMID 32814053]; SNRNP200 (BioGRID) [PMID 34581821]; SSBP1 (BioGRID) [PMID 20100872]; STAT5A (BIND) [PMID 15735688]; STXBP5 (BioGRID) [PMID 37689310]; SUB1 (BIND) [PMID 15893730]; TAF1 (BIND) [PMID 15899964]; TBP (BIND) [PMID 15893730]; TCP1 (BioGRID) [PMID 29531219, 34581821, 37689310]; TOP1 (BioGRID) [PMID 12549820]; TOP2A (BioGRID) [PMID 37689310]; TP53 (BioGRID) [PMID 22032989]; TRIM25 (BioGRID) [PMID 29117863]; TUBB4A (BioGRID) [PMID 34581821]; TUBB4B (BioGRID) [PMID 34581821].
ERCC8 interacts with UBE2M (BioGRID) [PMID 28581483]; UBXN7 (BioGRID) [PMID 26826127]; UQCRQ (IntAct/HPRD) [PMID 16169070]; UVSSA (BioGRID) [PMID 22902626, 29323787, 29531219, 32355176, 34526721, 37689310]; VBP1 (BioGRID) [PMID 37689310]; VCP (BioGRID) [PMID 26826127]; XAB2 (IntAct/BioGRID/HPRD) [PMID 10944529]; ZNF24 (BioGRID) [PMID 22902626].
ERCC8 is in a complex with COPS2 (CORUM) [PMID 12732143]; COPS3 (CORUM) [PMID 12732143]; COPS4 (CORUM) [PMID 12732143]; COPS5 (CORUM) [PMID 12732143]; COPS6 (CORUM) [PMID 12732143]; COPS7A (CORUM) [PMID 12732143]; COPS8 (CORUM) [PMID 12732143]; CUL4A (IntAct/CORUM) [PMID 12732143, 14681455, 22118460]; CUL4B (IntAct) [PMID 14681455, 22118460]; DDB1 (IntAct/CORUM) [PMID 12732143, 14681455, 22118460]; GPS1 (CORUM) [PMID 12732143]; POLR2A (CORUM) [PMID 12732143]; RBX1 (IntAct/CORUM) [PMID 12732143, 14681455, 22118460].